Relations of Homo sapiens C22orf39 in curated interaction databases, through Pathway Commons

C22orf39 interacts with ANKS1A (BioGRID) [PMID 32296183]; ARSA (IntAct) [PMID 32296183]; BANP (IntAct/BioGRID) [PMID 25416956]; CABP2 (IntAct/BioGRID) [PMID 32296183]; CEP76 (IntAct/BioGRID) [PMID 21516116, 25416956, 32296183]; CHAT (IntAct) [PMID 32814053]; COL8A1 (IntAct/BioGRID) [PMID 32296183]; CRYBA2 (IntAct/BioGRID) [PMID 32296183]; CYSRT1 (IntAct/BioGRID) [PMID 32296183]; DMWD (IntAct) [PMID 32814053]; DTX2 (IntAct/BioGRID) [PMID 32296183]; ECM1 (BioGRID) [PMID 33961781]; EXOSC8 (IntAct/BioGRID) [PMID 32296183]; FGFR3 (IntAct) [PMID 32814053]; FRS3 (IntAct/BioGRID) [PMID 32296183]; GNE (IntAct/BioGRID) [PMID 32296183]; GRN (IntAct/BioGRID) [PMID 32296183, 32814053]; HSD3B7 (IntAct/BioGRID) [PMID 32296183]; HTT (IntAct) [PMID 32814053]; ID2 (IntAct/BioGRID) [PMID 32296183]; ID3 (IntAct/BioGRID) [PMID 32296183]; INCA1 (IntAct/BioGRID) [PMID 32296183]; KRTAP10-1 (BioGRID) [PMID 32296183]; KRTAP10-11 (IntAct/BioGRID) [PMID 32296183]; KRTAP10-3 (BioGRID) [PMID 25416956].
C22orf39 interacts with KRTAP10-8 (IntAct/BioGRID) [PMID 32296183]; KRTAP10-9 (IntAct/BioGRID) [PMID 32296183]; KRTAP12-3 (IntAct/BioGRID) [PMID 32296183]; KRTAP13-2 (IntAct/BioGRID) [PMID 32296183]; KRTAP5-6 (IntAct) [PMID 32296183]; KRTAP9-2 (IntAct/BioGRID) [PMID 32296183]; MAGEA11 (IntAct/BioGRID) [PMID 32296183]; MAPK8IP2 (IntAct/BioGRID) [PMID 25814554]; MDFI (IntAct/BioGRID) [PMID 25416956]; MGAT5B (BioGRID) [PMID 32296183]; NFATC2IP (IntAct/BioGRID) [PMID 32296183]; PCSK5 (IntAct/BioGRID) [PMID 32296183]; PFDN5 (IntAct/BioGRID) [PMID 32296183]; PLSCR3 (IntAct/BioGRID) [PMID 32296183]; PPP2CB (IntAct/BioGRID) [PMID 21900206]; PSMA1 (IntAct/BioGRID) [PMID 32296183]; RBPMS (IntAct/BioGRID) [PMID 25416956]; RECK (BioGRID) [PMID 32296183]; RIMBP3 (IntAct) [PMID 32296183]; RIMBP3C (BioGRID) [PMID 32296183]; SNX32 (IntAct/BioGRID) [PMID 32296183]; SPRED1 (IntAct) [PMID 32814053]; SYCE1L (BioGRID) [PMID 32296183]; TIMM8A (BioGRID) [PMID 33961781]; TMEM169 (BioGRID) [PMID 33961781].
C22orf39 interacts with TNS2 (IntAct) [PMID 32296183]; TRIB3 (IntAct/BioGRID) [PMID 32296183]; TRIM25 (BioGRID) [PMID 29117863]; UBE2O (BioGRID) [PMID 34921745]; VWC2L (IntAct/BioGRID) [PMID 32296183]; WFS1 (IntAct) [PMID 32814053]; ZNF620 (IntAct/BioGRID) [PMID 32296183].